redundant skin
Homo sapiens, Harmonizome dataset HPO Gene-Disease Associations

Loose and sagging skin often associated with loss of skin elasticity. (Human Phenotype Ontology, HP_0001582)

Link: http://compbio.charite.de/hpoweb/showterm?id=HP:0001582
Set type: phenotype
Association: gene-phenotype associations by mapping disease genes to disease phenotypes
Measurement: association by data aggregation

Genes (14):
- ADAMTS2 (ADAM metallopeptidase with thrombospondin type 1 motif 2)
- ATP6V0A2 (ATPase H+ transporting V0 subunit a2)
- ATP7A (ATPase copper transporting alpha)
- ELN (elastin)
- FBLN5 (fibulin 5)
- FGF20 (fibroblast growth factor 20)
- HPGD (15-hydroxyprostaglandin dehydrogenase)
- HRAS (HRas proto-oncogene, GTPase)
- MRPS16 (mitochondrial ribosomal protein S16)
- MRPS22 (mitochondrial ribosomal protein S22)
- NAA10 (N-alpha-acetyltransferase 10, NatA catalytic subunit)
- NPR2 (natriuretic peptide receptor 2)
- PEX1 (peroxisomal biogenesis factor 1)
- PYCR1 (pyrroline-5-carboxylate reductase 1)
